Organism: Pseudomonas aeruginosa PAO1
Source: Gene Ontology annotations
Aspect: molecular function
Evidence codes: IBA biological aspect of ancestor; IEA electronic annotation

Genes annotated directly (1):
- PA4019 (aromatic acid decarboxylase): enables, IBA

Genes annotated directly: enables, IEA (7):
- arnA (bifunctional UDP-glucuronic acid decarboxylase/UDP-4-amino-4-deoxy-L-arabinose formyltransferase)
- ldcA (lysine-specific pyridoxal 5'-phosphate-dependent carboxylase LdcA)
- mdcD (malonate decarboxylase subunit beta)
- PA0254 (hypothetical protein)
- PA1346 (hypothetical protein)
- PA5237
- speC (ornithine decarboxylase)

Further genes annotated to more specific terms (26):
aruI, coaC, cobC, cobD, gcl, hemE, lysA, mdlC, PA1516, PA1772, PA3471, PA4121, PA4122, PA4773, PA4872, PA5435, panD, pcaC, pckA, ppc, psd, purK, pyrF, speA, speD,
trpC

GO term: carboxy-lyase activity
Catalysis of the nonhydrolytic addition or removal of a carboxyl group to or from a compound.
Identifier: GO:0016831
Synonyms: decarboxylase activity
Parent terms: is a carbon-carbon lyase activity
Child terms with annotated genes: adenosylmethionine decarboxylase activity (2); aspartate 1-decarboxylase activity (1); indole-3-glycerol-phosphate synthase activity (1); ornithine decarboxylase activity (1); orotidine-5'-phosphate decarboxylase activity (1); phosphatidylserine decarboxylase activity (1); phosphoenolpyruvate carboxykinase activity (2); phosphopantothenoylcysteine decarboxylase activity (1); phosphoribosylaminoimidazole carboxylase activity (1); uroporphyrinogen decarboxylase activity (1); 4-hydroxy-3-polyprenylbenzoate decarboxylase activity (2); arginine decarboxylase activity (1); diaminopimelate decarboxylase activity (1); lysine decarboxylase activity (1); oxaloacetate decarboxylase activity (4); tartronate-semialdehyde synthase activity (1); 5-oxopent-3-ene-1,2,5-tricarboxylate decarboxylase activity (2); pyrrole-2-carboxylate decarboxylase activity (1); 5-guanidino-2-oxopentanoate decarboxylase activity (1); 4-carboxymuconolactone decarboxylase activity (1); threonine-phosphate decarboxylase activity (2); benzoylformate decarboxylase activity (1); 2-oxo-4-hydroxy-4-carboxy-5-ureidoimidazoline decarboxylase activity (1)
